Organism: Macaca mulatta
Source: Gene Ontology annotations
Aspect: biological process
Evidence codes: IEA electronic annotation; ISS sequence or structural similarity

Genes annotated directly (1):
- LEP (leptin): involved in, IEA; ISS

Genes annotated directly: involved in, IEA (23):
AGER, CCR7, CD40LG, CLEC7A, IFNG, IL12B, IL16, IL23A, IL23R, IRF5, ISL1, LAPTM5, LTB, MAPK11, MAPK14, MDK, PLCB1, PLCG2, SCIMP, SYK, TLR3, TLR4, TLR9

GO term: positive regulation of interleukin-12 production
Any process that activates or increases the frequency, rate, or extent of interleukin-12 production.
Identifier: GO:0032735
Synonyms: positive regulation of IL-12 production; up regulation of interleukin-12 production; up-regulation of interleukin-12 production; upregulation of interleukin-12 production
Parent terms: is a positive regulation of cytokine production; is a regulation of interleukin-12 production
Regulates: positively regulates interleukin-12 production
